GO term: progesterone metabolic process
Species: Xenopus tropicalis
Database: Gene Ontology annotations
Description: The chemical reactions and pathways involving progesterone, a steroid hormone produced in the ovary which prepares and maintains the uterus for pregnancy. Also found in plants.
Identifier: GO:0042448
Synonyms: progesterone metabolism
Parent terms: is a C21-steroid hormone metabolic process; is a ketone metabolic process; is a olefinic compound metabolic process
Aspect: biological process
Evidence codes: IBA biological aspect of ancestor

Genes annotated directly: involved in, IBA (6):
cyp17a1, cyp1a1, cyp1b1, cyp1c1, cyp1d1, cyp21a2
